Organism: Homo sapiens
Source: Enrichr library Rummagene transcription factors
Set type: gene sets mined from supplementary tables of open-access papers
Resource: https://rummagene.com/

Genes (401):
DOCK4, PEAR1, POLB, GARIN5A, RHAG, CAPN11, ENDOD1, HLA-DOA, AGPAT3, ZNF3, PRPS2, FCRL3, TEAD2, RAB20, PRKAR2B, APOL1, GADD45B, PLSCR1, PPM1J, RHBDF2, PRR11, CALD1, NCKAP1, FBXO6, IFITM3,
CTDSPL, VRK2, SPARC, PABPC4, LYPD5, FAM167A, CASP4, SUSD1, ADRA2A, SDC3, CXXC5, DCAF6, SELP, ATF3, SERPINF1, PSMB9, PTGS1, TTC9, PARP9, CLU, NUB1, ZC3HAV1L, SLC17A9, DTX3L, SAMD14,
CRAT, SNX22, MYO1D, PLEKHG1, EPHB6, CEP164, IRF1, MXRA8, CCRL2, IDH1, PDCD1LG2, XCR1, ILDR1, LMNB1, IMPDH2, CRY2, PARM1, KCNJ2, PSG6, KLHDC8A, SRC, BSN, WASF3, MMP1, DAPP1,
CCDC146, FCRLA, SNTB1, FUCA2, RIPK2, IFT172, LCP2, MC1R, LPAR1, MGLL, EGF, CXCL10, DCAF4L1, TMEM51, KREMEN1, SPG7, VCPIP1, RASD1, SUPV3L1, CREB3L4, LYRM1, RRS1, ATAT1, AIM2, ASPHD2,
SRBD1, HOMER2, GRB7, WSB2, RCN1, MYL9, LACTB, DOK7, BCL11A, PIM1, SECTM1, ACER3, OSBPL10, FCRL5, FCER2, PARD3, CAV2, MAPRE1, HTR3A, FUT4, SORT1, NBN, SERPINE1, TCN2, RAB4A,
POU2AF1, C2, NUCB1, ANKRD22, DDX55, XRN1, DYNC1I1, COL4A4, TNFSF4, VCL, CDH6, IFITM1, SLC6A4, ADAM28, CD72, SOCS1, PF4V1, ATP6V0C, OXTR, ZSCAN2, PIK3C2B, ESAM, TSPAN9, TFPI, TAMALIN,
RAMP3, GBP3, SLC26A8, SPSB4, DUSP3, LAP3, SYNPO, APOL2, PPARGC1B, LDLR, SURF6, BCL7A, ITGA2B, RBM4B, CASP5, CASP7, PSG3, IL27, PIK3AP1, BATF2, DCUN1D3, GPX1, GBP2, CXCL5, IFIT3,
NAPSA, TIFA, PSMB8, PLEKHG5, AFF1, ARG2, DDX51, AK4P3, CD79A, DHRS9, GARRE1, PCDH9, SNX20, FLVCR2, IL24, MYOF, C1QTNF6, CEACAM7, TPTEP2-CSNK1E, SCD, RDH11, N4BP3, DRAM1, COL7A1, ARMC3,
VIL1, TMEM158, CEACAM5, FGFBP3, CBX7, ILK, DAAM2, PSG1, CCR6, MCTP1, GRHL1, GCH1, BMP3, APOL6, CASZ1, AFF3, VAMP5, AOC3, GPATCH4, XPNPEP1, ZNF324, P2RX7, COL13A1, ANO2, AKR1B1,
ERP44, TPM1, MED12L, POU5F1B, COBL, ANKZF1, ASXL3, SMTNL1, CEACAM19, CEACAM1, BANK1, GGA2, DNASE1L3, UBTF, CXCL6, ESPNL, POU5F1, TRIM21, CD22, TUBA1C, SIN3B, GBP1, HDAC4, WDFY1, MICB,
SUCNR1, ICAM1, GUK1, FADS1, NLRC5, GEMIN6, VAMP2, HLA-DOB, SEMA6C, PARP14, PSG7, NAB2, CD9, PRRG4, PDE3A, PTCRA, STOM, GDF7, CIRBP, FBXO10, PTK2, TREML1, PLEK, AK4, SH3RF1,
CALCOCO2, MITF, CROCC, RAB6B, LTBP1, SDC2, PSG4, ASAP2, COL11A2, CSNK1E, CEACAM6, IL15, TNFAIP6, LAMA5, ITGB5, ITGB3, PSG8, SESTD1, GIGYF1, PMEPA1, CEP250, GNG11, DCAF4L2, PF4, CAMK2N1,
GLS2, ID3, ABLIM3, FAM20A, TAP1, UBE2L6, MS4A1, PCGF5, SH3BGRL2, FBXO9, XK, ANO5, GYPC, RASGRF1, LIMK1, POLR3B, PC, FANCE, STON2, COQ10A, MTHFD2, BHLHE41, CD19, IL15RA, TPM4,
DNM3, SYN3, PBXIP1, HIP1R, ARHGEF19, CARM1, TUBB1, LYSMD2, PSG9, ANO6, CD274, FGL2, LPCAT2, COCH, JAK2, CDKN1A, CA11, CREG1, PRDM4, DTX4, SENP3, MMP11, GALC, PSME2, PLXNB3,
ARHGAP6, LRRC14, WNT3, TNR, SLC20A1, BLK, DSC2, MLKL, MICA, PRLR, TJP2, DNALI1, LTBP2, IFI35, EPSTI1, RSU1, DCAF4, DDX60, PARVB, GADD45G, TTLL7, CTTNBP2, TBX6, CHAD, CXCR5,
DRC8, KLHDC7B, LIPM, DFFA, MICAL3, ZNF395, BLNK, BAIAP2, NXPH4, RAB27B, TRAFD1, TSC22D1, ARSB, EIF4E3, GBP5, ZNF324B, MR1, TGIF1, PROC, PGRMC1, EZH1, PRDX6, WFS1, CTSA, ETFA,
GAS6

Set: PMC7902901-Table 12.xlsx-CREB1-Unnamed 7 CREB1
Study: PMC7902901
